Transcription factor: NR2E3 (nuclear receptor subfamily 2 group E member 3)
Species: Homo sapiens
Database: ChEA3 tissue library, circulatory
Content: genes co-expressed with the factor in samples of this tissue

Co-expressed genes (300):
SPATA2L, CEP131, TMEM54, SH2B2, C1orf159, LRRC46, ZBTB48, FSD1, KIFC2, MACROD1, MIIP, PLPPR3, TNK1, WASH7P, DNASE1L2, ATG4B, ENKD1, CAPN10, PRDM12, RASSF7, FBF1, DCST1, ENDOG, SNORC, E4F1,
RPUSD3, GLI4, FAM131C, DHX34, CT62, PPM1J, KATNB1, KRT15, F12, PPP1R16A, PSCA, FDXR, CCDC17, FCHSD1, UCKL1, SPSB2, XRCC3, C19orf25, TMEM102, HYAL3, PPCDC, BCAT2, AXIN1, DEF8, SLC66A2,
ATP6V0E2, TRIP10, CCDC22, ZFP64, ZNF446, C10orf55, MRPL38, WRAP73, KPTN, LRRC45, ZDHHC12, FLYWCH1, KLHL17, PEX16, CNTROB, RAC3, ARRDC1, RILP, SIRT7, POMGNT2, SLC9A5, ELFN2, REEP6, GPS1, C1QTNF12,
GLTPD2, TMUB1, LRRC14, RP5-1187M17.10, SLC25A39, POLRMT, FBXO17, CC2D1B, PRICKLE3, HES4, C8orf82, SLC66A1, PLAU, LRFN4, NOSIP, PTGES2, ADRM1, LKAAEAR1, CPNE7, TMEM86B, CCDC78, IRF3, FAM201B, PPFIA3, RHBDL1,
DPH7, KIF12, INPP5J, SH3GLB2, ADAT3, ASIC3, RELL2, SLC25A10, LRP5L, SAC3D1, ZNF837, RPUSD1, GNRH2, ACD, SPR, CNIH2, GALNS, VPS37D, LPAR2, ANKRD63, LHB, ADCK5, DGCR6L, SYNGR3, TMEM161A,
PAOX, GNGT1, PNKP, RCE1, ACADS, MRGBP, ZNF696, COMTD1, ARHGAP39, GRK6, TSNARE1, UQCRC1, EMC9, SYNGR2, CLUH, BCL2L1, GGA1, AC004556.1, BSG, LRWD1, NELFB, GNB1L, NDUFV1, DNAAF3, ANKRD23,
TRIM11, RHOF, TRADD, ZGPAT, ACOT8, TSEN34, ITPKA, NDUFS8, THAP4, PEX14, GDF1, NUBP2, CDC34, NRG2, BRAT1, CYC1, MCAT, CTDP1, EBI3, FZR1, CYSRT1, RBM38, SELENOO, PUSL1, C19orf33,
PEX10, MYO1C, FPGS, URAHP, OGFOD3, AP5Z1, ADISSP, STK32C, AMIGO3, WDR18, SLC75A1, MYEOV, TOP1MT, MUTYH, FAM229A, MRPL28, LMTK3, HRAS, SLC16A5, MIR1199, CFAP410, SLC25A1P5, ACTL10, ABHD8, FRMD8,
RIBC1, CCDC183, FAM174C, TPRN, CCHCR1, SLC45A1, RGS19, VSIG10L, TAFAZZIN, RP4-669L17.8, DUS1L, OGFR, ZNF787, COQ8B, SLC52A2, TRABD, HGS, FCSK, SHARPIN, SCRIB, MGAT5B, CYBA, HSPBP1, ODAD3, SPEF1,
YDJC, NMRAL1, IGFALS, GCAT, ARFRP1, AGRN, ABHD16B, TMEM177, INTS11, ZNF775, LAMB3, QTRT1, ANTKMT, TMEM74B, FBXO31, GEMIN8P4, PEX11G, ZFTRAF1, TBC1D3B, PAQR6, PIP5KL1, HAGHL, KIAA0930, CCDC106, ALDH4A1,
PIN1, PRR7, APC2, TRIM7, AC004985.12, BOP1, DECR2, BRMS1, RCCD1, MTG2, MRPS34, HBZP1, GPX4, NAT14, AURKAIP1, SLC27A4, IL27RA, FAHD2CP, PIERCE1, TGM4, U47924.6, POLR2E, ZNF205, PPP1R35, PRMT7,
IGFL1, TP53I13, BMP8A, CITED4, ARHGAP33, GTPBP3, EXOC3, DRC4, NTHL1, CPTP, HDAC11, PAXX, ESRRA, NCKIPSD, ASPSCR1, SPATA20, TARBP2, RP11-34P13.15, HES7, SNRNP70, NOC4L, STK11IP, SLC26A6, DBNDD1, KIF1C
